# s100a3

Organism: Homo sapiens
Source: Harmonizome dataset GeneRIF Biological Term Annotations
Set type: biological term
Association: gene-biological term associations from literature-supported statements describing functions of genes
Measurement: association by literature curation

S100 calcium binding protein A3. The protein encoded by this gene is a member of the S100 family of proteins containing 2 EF-hand calcium-binding motifs. S100 proteins are localized in the cytoplasm and/or nucleus of a wide range of cells, and involved in the regulation of a number of cellular processes such as cell cycle progression and differentiation. S100 genes include at least 13 members which are located as a cluster on chromosome 1q21. This protein has the highest content of cysteines of all S100 proteins, has a high affinity for Zinc, and is highly expressed in human hair cuticle. The precise function of this protein is unknown. [provided by RefSeq, Jul 2008] (NCBI Entrez Gene Database, 6274)

Genes (2):
- PADI3 (peptidyl arginine deiminase 3)
- S100A3 (S100 calcium binding protein A3)
